# positive regulation of dendrite extension

Organism: Macaca mulatta
Source: Gene Ontology annotations
Aspect: biological process
Evidence codes: IEA electronic annotation

Any process that activates or increases the frequency, rate or extent of dendrite extension.

Genes annotated directly: involved in, IEA (18):
- CPNE5 (copine 5)
- CPNE6 (copine 6)
- CPNE9 (copine family member 9)
- ITSN2 (intersectin 2)
- MUL1 (mitochondrial E3 ubiquitin protein ligase 1)
- NEDD4L (NEDD4 like E3 ubiquitin protein ligase)
- PLAA (phospholipase A2 activating protein)
- PRKN (parkin RBR E3 ubiquitin protein ligase)
- RASAL1 (RAS protein activator like 1)
- RIMS1 (regulating synaptic membrane exocytosis 1)
- RIMS2 (regulating synaptic membrane exocytosis 2)
- SMURF1 (SMAD specific E3 ubiquitin protein ligase 1)
- SYT1 (synaptotagmin 1)
- SYT17 (synaptotagmin 17)
- SYT2 (synaptotagmin 2)
- SYT3 (synaptotagmin 3)
- SYT4 (synaptotagmin 4)
- UNC13A (unc-13 homolog A)

Identifier: GO:1903861
Synonyms: up regulation of dendrite extension; up-regulation of dendrite extension; upregulation of dendrite extension
Parent terms: is a positive regulation of cell growth; is a positive regulation of developmental growth; is a regulation of dendrite extension
Regulates: positively regulates dendrite extension
